# MSaaappa

Organism: Caenorhabditis elegans
Source: Alliance of Genome Resources curated wild-type expression

embryonic cell

Genes expressed here (2):
- egl-18 (Putative transcription factor egl-18): (Nematoda Life Stage, in situ reporter) PMID:11532911
- elt-6 (Transcription factor elt-6): (Nematoda Life Stage, in situ reporter) PMID:11532911

Identifier: WBbt:0006102
Parent terms: is a apoptotic cell; is a embryonic cell
